Set: EZH2
Species: Homo sapiens
Database: Enrichr library Enrichr Submissions TF-Gene Coocurrence
Set type: genes that most often occur with a transcription factor in gene lists submitted by users
Resource: http://amp.pharm.mssm.edu/Enrichr

Genes (299):
ANLN, ANP32E, ARHGAP11A, ASF1B, ASNS, ASPM, ATAD2, ATAD5, AURKA, AURKB, BARD1, BHLHE40, BIRC5, BLM, BRCA1, BRCA2, BRIP1, BUB1, BUB1B, CBX5, CCNA2, CCNB1, CCNB2, CCND1, CCND2,
CCNE1, CCNE2, CCNF, CD44, CDC20, CDC25A, CDC25B, CDC25C, CDC45, CDC6, CDC7, CDCA2, CDCA3, CDCA4, CDCA5, CDCA7, CDCA8, CDK1, CDK2, CDK4, CDK6, CDKN1A, CDKN2C, CDKN3, CDT1,
CENPA, CENPE, CENPF, CENPH, CENPI, CENPK, CENPM, CENPN, CENPU, CENPW, CEP55, CHAF1A, CHAF1B, CHEK1, CHEK2, CIT, CKAP2, CKAP2L, CKS1B, CKS2, CLSPN, CSE1L, CTPS1, CXCR4, DBF4,
DDIAS, DDIT4, DDR2, DDX39A, DEK, DEPDC1, DEPDC1B, DHFR, DIAPH3, DLGAP5, DNA2, DNAJC9, DNMT1, DONSON, DSCC1, DSN1, DTL, DTYMK, DUSP6, DUT, E2F1, E2F2, E2F7, E2F8, ECT2,
EGR1, ERCC6L, ESCO2, ESPL1, EXO1, FABP5, FANCA, FANCD2, FANCI, FBXO5, FEN1, FIGNL1, FN1, FOS, FOXM1, GINS1, GINS2, GMNN, GPSM2, GTSE1, H2AX, H2AZ1, HASPIN, HAT1, HELLS,
HJURP, HMGA1, HMGB2, HMGB3, HMGCS1, HMMR, HNRNPA2B1, HNRNPAB, HNRNPD, HOOK2, HSP90AA1, HSPA8, HSPD1, INCENP, IQGAP3, JPT1, JUN, KIF11, KIF14, KIF15, KIF18A, KIF18B, KIF20A, KIF20B, KIF22,
KIF23, KIF2C, KIF4A, KIFC1, KNL1, KNSTRN, KNTC1, KPNA2, LBR, LMNB1, LMNB2, LRIG1, MAD2L1, MASTL, MCM10, MCM2, MCM3, MCM4, MCM5, MCM6, MCM7, MELK, MIS18BP1, MKI67, MND1,
MSH2, MSH6, MTHFD2, MYB, MYBL2, MYC, NASP, NCAPD2, NCAPD3, NCAPG, NCAPG2, NCAPH, NCOA3, NDC80, NEIL3, NEK2, NOP56, NOP58, NPM1, NSD2, NUCLEOLIN, NUF2, NUSAP1, ODC1, OIP5,
ORC1, ORC6, PAICS, PARP1, PARPBP, PBK, PCLAF, PCNA, PHGDH, PIMREG, PKMYT1, PLK1, PLK4, POLA1, POLA2, POLD1, POLE, POLE2, POLQ, POLR1B, PRC1, PRIM1, PRR11, PSAT1, PSRC1,
PTTG1, PXDN, RACGAP1, RAD51, RAD51AP1, RAD54L, RAN, RANBP1, RBL1, RCC1, RECQL4, RFC2, RFC3, RFC4, RFC5, RNASEH2A, RRM1, RRM2, SACK1D, SGO1, SGO2, SHCBP1, SKA1, SKA3, SKP2,
SLC7A5, SMARCA4, SMC2, SMC4, SNRPD1, SOX4, SPAG5, SPC24, SPC25, SPDL1, SRSF1, SRSF2, SRSF7, STIL, STMN1, SUZ12, TACC3, TCF19, TFDP1, TFRC, TICRR, TIMELESS, TIPIN, TK1, TMEM97,
TMPO, TOP2A, TOPBP1, TPX2, TRIM59, TRIP13, TROAP, TTK, TUBA1B, TUBB, TYMS, UBE2C, UBE2S, UBE2T, UHRF1, UNG, USP1, VIM, VRK1, WDHD1, WDR76, WEE1, ZWILCH, ZWINT
